RPS21 (Homo sapiens): relations recorded in MSigDB transcription factor motif sets

RPS21 has its expression controlled by CEBPA; CEBPB.